Organism: Mus musculus
Source: miEAA, GO Annotations indirect mature

microRNAs (2):
- mmu-miR-425-5p
- mmu-miR-7b-5p

microRNA set: acetyl-CoA carboxylase activity (GO:0003989)
